Organism: Mus musculus
Source: Gene Ontology annotations
Aspect: molecular function
Evidence codes: IEA electronic annotation; ISO sequence orthology

Genes annotated directly (3):
- Acvr2a: enables, IEA; ISO
- Acvr2b: enables, IEA; ISO
- Bmpr2: enables, IEA; ISO

GO term: activin receptor activity, type II
Combining with activin to initiate a change in cell activity; upon ligand binding, binds to and catalyses the phosphorylation of a type I activin receptor.
Identifier: GO:0016362
Synonyms: type II activin receptor activity
Parent terms: is a activin receptor activity
